positive regulation of CD8-positive, alpha-beta cytotoxic T cell extravasation
Mus musculus, Gene Ontology annotations

Any process that activates or increases the frequency, rate or extent of CD8-positive, alpha-beta cytotoxic T cell extravasation.

Identifier: GO:2000454
Parent terms: is a positive regulation of CD8-positive, alpha-beta T cell extravasation; is a regulation of CD8-positive, alpha-beta cytotoxic T cell extravasation
Regulates: positively regulates CD8-positive, alpha-beta cytotoxic T cell extravasation
Aspect: biological process
Evidence codes: IMP mutant phenotype

Genes annotated directly (1):
- Fadd (Fas associated via death domain): involved in, IMP PMID:21876153
